Organism: Gallus gallus
Source: Gene Ontology annotations
Aspect: biological process
Evidence codes: IMP mutant phenotype

Genes annotated directly (1):
- FST (follistatin): involved in, IMP PMID:16872597

GO term: positive regulation of retinal cell programmed cell death
Any process that activates or increases the frequency, rate or extent of programmed cell death that occurs in the retina.
Identifier: GO:0046670
Synonyms: positive regulation of retinal programmed cell death; up regulation of retinal programmed cell death; up-regulation of retinal programmed cell death; upregulation of retinal programmed cell death
Parent terms: is a positive regulation of programmed cell death; is a regulation of retinal cell programmed cell death; is a positive regulation of developmental process
Regulates: positively regulates retinal cell programmed cell death
